Endoderm cells, Blastoid
Mus musculus, singleCellBase

Subtypes: Definitive endoderm; Primitive endoderm cells
Papers: Self-Organization of Mouse Stem Cells into an Extended Potential Blastoid
Tissue: Blastoid

Markers, PMID 31846649 (3):
Apela Cer1 Nnat

Markers, PMID 31846649 (7):
Foxa2, Gata4, Gata6, Pdgfra, Rhox5, Sox17, Sox7
